Organism: Homo sapiens
Source: DSigDB
Evidence: ChEMBL activity

Targets (2):
- CYP2D6 (cytochrome P450 family 2 subfamily D member 6 (gene/pseudogene)): AC50 3162.28 nM; Potency 3162.3 nM
- NFE2L2 (NFE2 like bZIP transcription factor 2): Potency 7307.8 nM

Compound: Phentolamine mesylate
